DGIdb Drug Targets 2026
Organism: Homo sapiens
Source: Harmonizome
Sets of proteins targeted by drugs by data aggregation

RECQL, APEX1, ALDH1A1, VDR, NFE2L2 (CHRYSOPHANOL)
ALOX15 (BISABOLOL)
ALDH1A1 (BINOSPIRONE)
APEX1, KCNH2 (IOFETAMINE HYDROCHLORIDE)
ABCB1 (FLAVOKAWAIN A)
ADA (ELAPEGADEMASE)
UGT1A1, ADRB2, CYP2D6 (ARFORMOTEROL)
ADRB3 (RITOBEGRON)
APLNR (COMPOUND 15A)
GDF2, BMP10, ACVRL1, ALK (DALANTERCEPT)
KCNJ8, ABCC9, ABCC8, KCNJ11 (NAMINIDIL)
XIAP, ABCC1, ABCG2, PIK3CB, PIK3CA, AR (ALVOCIDIB HYDROCHLORIDE)
AHR, ADORA3, ADORA2A, HPGD, ATAD5, NFE2L2 (FLAVONE; The simplest member of the class of flavones that consists of 4H-chromen-4-one bearing a phenyl substituent at position 2. (Chemical Entities of Biological Interest Ontology, CHEBI_42491))
C3 (AMY-101)
PRL, AR, NR3C1 (FLUOXYMESTERONE; An anabolic androgenic steroid that has formula C20H29FO3. (Chemical Entities of Biological Interest Ontology, CHEBI_5120))
SLC6A4, SLC6A2, GLP1R, KCNH2, IDH1, AR (NORTRIPTYLINE HYDROCHLORIDE)
EML4, JAK1, TYK2, JAK3, JAK2, ALK (FILGOTINIB)
BCHE, ACHE (EPTASTIGMINE)
AR (LGD-2941)
ADORA2B, GMNN (VIDARABINE)
CHRM3, ADRB2 (NAVAFENTEROL)
ARSA (CEBSULFASE ALFA)
AURKC, SMARCA4, AURKB, AURKA, SLK, FLT3 (DANUSERTIB)
BRD4 (TEC4)
AMY2A, SI, MGAM, LPL, GAA, SLC2A4 (ACARBOSE; A tetrasaccharide derivative consisting of a dideoxy-4-{[4,5,6-trihydroxy-3-(hydroxymethyl)cyclohex-2-en-1-yl C7 cyclitol moiety [called valienol (or valienamine)] linked via nitrogen to isomaltotriose. (Chemical Entities of Biological Interest Ontology, CHEBI_2376))
PIGF, VEGFB, PGF, ANO2, VEGFC, VEGFA (AFLIBERCEPT)
BCL6 (BMS-986458)
ALOX15, CYP2C9, CYP1A2, CYP3A4, AR (NONIVAMIDE)
BTN3A1 (POM2-C-HMBP)
ADRA1B, ADRA1D, ADRA1A, DRD1, AR (PERICIAZINE)
